Organism: Homo sapiens
Source: miEAA, GO Annotations indirect mature

microRNAs (38):
- hsa-miR-548ay-5p
- hsa-miR-548j-5p
- hsa-miR-4659b-3p
- hsa-miR-6875-3p
- hsa-miR-20a-5p
- hsa-miR-548i
- hsa-miR-548ad-5p
- hsa-miR-548ap-5p
- hsa-miR-548ae-5p
- hsa-miR-1-3p
- hsa-miR-548w
- hsa-miR-559
- hsa-miR-548as-5p
- hsa-miR-548h-5p
- hsa-miR-548k
- hsa-miR-548l
- hsa-miR-921
- hsa-miR-548am-5p
- hsa-miR-548o-5p
- hsa-miR-548d-5p
- hsa-miR-218-5p
- hsa-miR-8054
- hsa-miR-452-3p
- hsa-miR-3606-5p
- hsa-miR-4659a-3p
- hsa-miR-548y
- hsa-miR-122b-5p
- hsa-miR-548c-5p
- hsa-miR-548ak
- hsa-miR-548a-5p
- hsa-miR-548au-5p
- hsa-miR-548ar-5p
- hsa-miR-548bb-5p
- hsa-miR-335-5p
- hsa-miR-548ab
- hsa-miR-548av-5p
- hsa-miR-548b-5p
- hsa-miR-548aq-5p

microRNA set: cGMP-dependent protein kinase activity (GO:0004692)
